negative regulation of glomerular filtration
Rattus norvegicus, Gene Ontology annotations

Any process that stops, prevents, or reduces the frequency, rate or extent of glomerular filtration. Glomerular filtration is the process whereby blood is filtered by the glomerulus into the renal tubule.

Identifier: GO:0003105
Parent terms: is a regulation of glomerular filtration; is a negative regulation of multicellular organismal process
Regulates: negatively regulates glomerular filtration
Child terms with annotated genes: negative regulation of glomerular filtration by angiotensin (1)
Aspect: biological process
Evidence codes: IDA direct assay; IMP mutant phenotype

Genes annotated directly (4):
- Uts2r (urotensin 2 receptor): involved in, IMP PMID:16531985
- F2r (coagulation factor II (thrombin) receptor): involved in, IDA PMID:12644441
- Uts2 (urotensin 2): involved in, IDA PMID:16531985
- Gja5 (gap junction protein, alpha 5): involved in, IMP PMID:17928514

Further genes annotated to more specific terms (1):
Cyba
